THBD
Homo sapiens, miEAA, miRTarBase mature

microRNAs (15):
- hsa-miR-4436b-3p
- hsa-miR-7843-5p
- hsa-miR-6836-5p
- hsa-miR-4763-3p
- hsa-miR-6735-5p
- hsa-miR-215-5p
- hsa-miR-4632-5p
- hsa-miR-6132
- hsa-miR-578
- hsa-miR-1207-5p
- hsa-miR-335-5p
- hsa-miR-2115-5p
- hsa-miR-3127-5p
- hsa-miR-192-5p
- hsa-miR-6879-5p
